# ZNF786 (zinc finger protein 786)

Organism: Homo sapiens
Source: ChEA3 tissue library, circulatory
Content: genes co-expressed with the factor in samples of this tissue

Co-expressed genes (300):
RAB26, CIAO3, DFFB, ASB16, SLC29A4, CTBP1, TMEM200C, PEDS1, HTR1D, MTHFSD, CFAP157, RNF215, FANCF, IGHMBP2, AFMID, FAM110D, FBXO46, ZNF764, COG8, RIOX1, DMWD, FBXO44, ASGR1, HOMEZ, FEM1A,
ZC3HAV1L, MEX3D, RAD52, TBX6, CREG2, BAP1, PSPN, GTF3C5, ZNF2, ZBTB3, IL1RAPL1, TBC1D24, EPHX4, ZDHHC8BP, LSM14B, RND2, VSIG10, CLDN11, WDR55, SOX12, METTL2A, AGFG2, GDF11, FRG2HP, SENP5,
AC009947.2, AC079907.1, AC096553.5, CDY10P, CDY2A, CYP3A54P, IGLVI-68, MRPL42P3, MRPS18BP1, OR4C12, RP1-276J11.3, RP11-317P15.6, RP11-338I24.1, RP11-340I6.11, RP11-356K22.1, RP11-44I10.5, RP11-536C10.11, RP13-644M16.2, RP5-901A4.5, RPP40P1, TRIM64DP, ZNF736P11Y, ZNF736P3Y, MAPKBP1, PNPO,
NUDT17, DUSP7, AC004386.3, ACTR3BP3, AF254982.2, GLUD1P9, HMGB1P25, HSFY4P, HSFY6P, KRT16P5, MEP1AP4, MTHFD2P2, OR8B6P, RP11-113D6.3, RP11-1217F2.19, RP11-200A13.3, RP11-218D6.3, RP11-248E9.1, RP11-2L13.1, RP11-643N23.1, RP11-726G23.2, RP3-437C15.2, PRRT2, AARS1P1, ABC12-47043100G14.2,
ABHD17AP7, AC003958.6, AC004062.2, AC004866.1, AC005040.3, AC005042.1, AC005176.1, AC005176.3, AC005178.1, AC005626.3, AC005741.2, AC005777.3, AC005794.1, AC006070.12, AC006133.7, AC006328.1, AC006328.9, AC006335.10, AC006390.4, AC006499.9, AC007115.3, AC007322.1, AC007322.3, AC007322.5, AC007742.3,
AC007967.2, AC007967.4, AC008622.1, AC008641.1, AC008984.7, AC009161.1, LINC03052, AC009237.6, AC009477.7, AC009480.4, AC009491.1, AC009892.2, AC009947.5, AC009969.1, AC010086.5, AC010141.1, AC010141.6, AC010141.8, AC010154.2, AC010518.2, AC010518.3, AC011233.2, AC011380.1, AC012005.2, AC012075.1,
AC012363.1, AC013410.2, AC013442.1, AC015818.6, AC016734.1, AC018696.4, AC018880.1, AC018902.1, AC019185.3, AC022210.1, AC023274.4, AC023274.6, AC024082.3, AC026449.1, AC027124.2, AC027124.3, AC053503.2, AC055866.1, AC062016.3, AC063956.1, AC063956.2, AC068287.1, AC069499.1, AC073130.2, AC073464.6,
AC078974.2, AC087499.8, AC087651.1, AC090955.5, AC091069.1, AC091304.1, AC092170.1, AC092601.1, AC092628.3, AC097463.2, AC097499.2, AC098784.1, AC103563.3, AC103563.6, AC104581.1, AC105009.1, AC106901.1, AC112719.1, AC114755.2, AC126407.1, AC127391.3, AC133104.2, AC136616.3, AC137675.1, AC138623.1,
AC171558.2, ADAM20P3, AF196972.10, AF228730.5, AF238380.8, AGPAT5P1, AL031601.4, AL049872.1, AL135842.1, AL138751.1, AL158839.1, AL162426.1, AL356135.1, AL591704.7, AL645922.1, AP000244.11, AP000350.8, AP000567.27, AP000648.3, AP000705.6, AP000859.4, AP001506.1, AP001888.1, AP006294.2, AP1B1P2,
APOOP3, ARAFP1, ARAFP2, ARAFP3, ARL2BPP7, ARL2BPP8, ARL5AP1, ATP5MC1P8, ATP6V0E1P4, B3GNT2P1, BCRP9, BNIP3P31, BOD1P2, BOLA3P1, BPY2DP, BRD9P1, BRK1P2, BRWD1P1, BRWD1P2, BTBD7P2, BTG4P1, BUB1P1, C1QL1P1, CDRT15P5, C2orf69P4,
CALML5, CDY12P, CDY13P, CDY14P, CDY15P, CDY17P, CDY19P, CDY1B, CDY23P, CDY2B, CDY5P, CDY8P, CDY9P, CEND1P1, CFTRP3, CH17-132F21.4, CH17-184J24.2, CH17-184J24.3, CH17-184J24.4, CH17-184J24.5, CH17-212P11.6, CH17-212P11.8, CH17-220P3.1, CH17-220P3.2, CH17-220P3.3,
CH17-223I5.1, CH17-223I5.10, CH17-223I5.7, CH17-333M13.2, CH17-60O17.6, CHEK2P3, CHEK2P4, CLUHP2, COX6CP8, CR753845.1, CR759815.1, CR847794.1, CRIP1P1, CRYGEP, CRYGGP, CST11, CST9LP2, CSTP1, CT45A8, CT45A9, CT476828.1, CT476828.10, CT476828.11, CT476828.12, CT476828.13
